PMC9124206-41419 2022 4940 MOESM8 ESM.xlsx-DEG PACA-US-ID PTF1A
Homo sapiens, Enrichr library Rummagene transcription factors

Study: PMC9124206
Set type: gene sets mined from supplementary tables of open-access papers
Resource: https://rummagene.com/

Genes (1348):
TIPE3, CTRB1, CCR2, MYB, CALN1, RGS1, KLK1, DUSP5, AQP12A, ST6GALNAC5, UPK3B, CYP4X1, FAT3, MMP13, FBLN2, MYO1A, HS3ST2, TUBB3, PCK1, KLK5, HOGA1, TACR1, UPP1, ADGRV1, GKAP1,
ACKR3, GLS2, SLC75A1, CCL18, RTL8C, ST8SIA2, CLPS, GRIA2, KIF5C, GFI1, CX3CR1, ADGRB3, MYOF, CRH, EFS, GPT2, COLGALT1, FOXA2, ANLN, LYPD2, LRFN4, SEMA3D, ERO1A, FZD3, NUDT10,
SLC16A3, CPS1, AGTRAP, LRRC19, ANKRD1, ONECUT2, LIPT2, PRSS2, CELSR1, NR4A1, SLC39A5, DRC3, CDA, OTC, GRB14, MEDAG, CEL, MTERF2, FLNA, BLNK, CBX2, MSANTD3-TMEFF1, ADAMTS12, NOL4, AMDHD2,
SLC2A14, HAL, SAA2, CPZ, CELF4, FIBIN, KRT17, SLC19A3, ABCA5, ADORA2B, SLC4A8, EPHX2, PEDS1, WSCD1, CCDC110, GJA1, G0S2, VIPR1, DDC, KIF21A, ANXA1, CTSV, FGD5, CACNA1I, SPOCK1,
EHD2, PRSS27, PLA2G2D, AMER3, ACTN1, HMGCLL1, CHST6, ZSCAN5B, PAIP2B, LY6E, SPINT1, PPFIA2, ALDOB, GALNT4, SPSB1, DMRTC1B, HILPDA, RNF39, FHOD3, THBS1, SYT9, KLHDC7B, LRP1, CYP4A22, MCOLN3,
CTRB2, SLC27A2, MT2A, AHNAK2, CGB3, QRICH2, SIX1, UNC13B, GSDMC, PLIN5, INHBA, MCTP2, PLOD1, EFEMP2, SV2B, PCP4, CEBPB, RAB3D, ALDH3A2, PLAT, TMEM240, KIF26B, KCNMB4, FAM174B, SLC6A4,
LGALS2, BHLHA15, SLC13A2, GNA15, SOX2, MEGF6, CDX2, F11, TSPAN2, FAM47E, LIF, PRDX4, UBXN10, TPD52, FAM78B, FGFR4, REG1A, CRABP2, SOWAHA, STON1-GTF2A1L, TM4SF5, BASP1, MFAP2, ABCC6, FABP3,
LPCAT2, NR0B1, ADH1A, CRISP2, CDKN2D, EHD1, ZGLP1, CPTP, CCL3, MFSD6L, SIGLEC1, PDPN, ADARB2, FOXD2, MICOS10-NBL1, PRKCQ, HS6ST3, REG1B, CCN5, CDH13, GRIA4, A4GNT, PTPRN2, ATOH1, POSTN,
SHISA7, XIRP1, MAPT, ACP5, LRRC15, CHSY3, CD276, PPFIA4, SERPINA3, NTM, ADGRG2, BAIAP2, ATP2A3, NUAK2, MX2, SLC2A1, IGFBP2, HSPA1A, FBXL16, IL1RAP, DPY19L2P1, TENT5C, SPIN4, STXBP5L, LRRC17,
LRRC46, FKBP11, FAM86B1, MMP19, NLGN2, IGFBP3, PLPP4, BAAT, EPHX4, TNFAIP2, SYBU, RAD52, TINAGL1, BMP1, SLC3A1, HCAR3, SCML4, C5, RHEBL1, IQGAP2, CES1P1, SERTAD1, SERPINA6, GUCA2A, NTF4,
PCSK5, ALOX5AP, CGB5, PDZK1P1, SH3GL2, BEND3, GCK, FAM131C, PLA2R1, CHST9, SIRT4, FTH1, ATP2B2, PNLIPRP2, ALPG, COL8A1, AKR1C3, IMPA2, OSM, SLITRK2, BPIFB2, RTL8B, DMRTC1, TSHZ3, KCNK10,
REG4, KCNJ15, IL20RB, NR4A3, MMP2, SLC11A1, MMP17, TMEM200B, ALPI, GLI3, PRSS1, DNALI1, KLHL41, TTC9, CD40LG, CCR6, SLCO1B3, ST6GALNAC3, APOBEC1, PLAAT3, PLA2G1B, MUC2, GLYCTK, PYGB, TTLL6,
TRIM9, MMP14, SERPINE1, EPHA2, COL27A1, A4GALT, IL11, LHB, APOH, MAPK8IP1, GSTA3, OGDHL, CMTM7, SLC22A23, CA14, EPHB2, DPY19L2, ISL1, PLEKHN1, LMCD1, ARFGEF3, MUC5B, ARHGAP44, SPRR1A, OLFM1,
KCNE4, SLC6A17, PRSS3, SPOCD1, PDGFA, CERCAM, CACNA1D, P4HA1, CTNND2, CLU, RIMS1, GHRL, FCGR2A, TRPM3, ITGA11, FREM2, DPEP1, TMEM97, ADM, ACSM3, ACMSD, TCEA3, TMEM52, NHLRC1, GEM,
EYA2, CATSPER1, PTK7, SPINK4, LDAF1, ITLN2, LRRC2, METRNL, GCH1, ABHD16B, COL5A3, PEDS1-UBE2V1, TMEM61, BARX1, SCN3B, AQP12B, FNDC11, SYNGR3, PRSS23, AGRN, ELOVL2, SACK1F, RPS26, CLMP, CPA1,
CLGN, SMIM3, ST18, FAM86B2, UBASH3B, CAV1, FN1, PCDH1, AQP8, EDN3, AFF3, CMKLR2, SLC37A2, SLC20A1, ADAMTS7, TIMP2, AGMAT, SLCO1B1, CCN2, PSCA, POGLUT2, DCHS1, TGFB2, KRT222, PMP22,
OSCAR, ANTXR1, RDH12, KY, COL6A3, TTC39A, GSTA5, C2CD4A, SLC29A4, MTCL3, CUZD1, DNAJC22, RHOD, TIMP3, INPP4B, SH3PXD2B, ADAMTS15, CLDN4, CSF2, PIM1, THEMIS2, RUNX2, AOX1, KCNJ3, RYR1,
SPON2, TCF7L1, ERO1B, CNTD1, GPR68, KIF19, PLAU, DYRK4, GSTA1, PCDHA5, LUZP2, PCDH7, CALML3, TMEM132A, VWA2, FGF2, HAS1, SLC2A3, ALPP, ARL4C, TGM2, FOLR1, FOXI1, MYLK2, IL6,
NOX4, DSCAML1, AREG, HSPA2, EREG, PDIA2, GPX3, RSAD2, PERM1, P4HA3, SLC15A3, PANX2, ISM1, HSF2BP, DVL1, H2AC18, RASA4B, MDH1B, MRC2, PFKP, CADPS, AVPI1, NTS, CASP14, RND3,
NRL, MXRA8, SMOC1, S1PR5, RFLNB, ZSCAN5C, DGKB, NEURL1, PDLIM3, CP, BAG3, PCOLCE, SACK1A, ELAPOR1, ARL4D, CUX2, PTHLH, CTSD, NXN, DKK3, SKI, EMP3, GAS1, HHEX, DCP1B,
PRLR, PARM1, HCAR2, COL5A1, PHF13, RELN, RALYL, STON1, IGFN1, SLC25A34, CCL3L3, FSTL4, TP73, EPB41L4B, AEBP1, SPIB, CATSPERB, CCN4, RTEL1, AMY1A, PLD1, MNX1, UGT2B15, SERPINI2, CTSL,
ALDH1A3, MT1X, KCNH3, CITED1, GPHA2, TMEM158, AADAC, NR1D1, RUNDC3B, TSKU, IL6R, CFAP44, PTGDR2, GPA33, HBEGF, KLHL13, ADGRB2, ERP27, CHRNB2, RBPMS2, WNT2, COL1A2, ZG16, FAM180A, GNMT,
ABAT, TINAG, ASRGL1, RTL8A, GIMAP7, NFATC4, NAT1, CRISPLD2, PM20D1, SHANK1, CELF3, VIM, MAP3K8, FAP, SCG3, KIF7, SLCO4A1, NCAM1, SERTAD3, EPHA4, MICAL2, SDS, TWIST1, TENT5A, CPB1,
FBXL7, PON1, CYP2C9, ANXA8, CILP2, RHCG, NR1H4, SCGB2A2, AOC3, SCGB2A1, PER1, MICU3, BTBD16, SH3TC1, TNFAIP6, FKBP10, CYP4A11, HRH1, CTSK, FAM135B, SCUBE3, ALDOC, CHST5, ADH1B, HAS2,
C6, KSR2, RELT, A1CF, TRPS1, P2RX1, EPHA7, BIRC7, MYCL, MBOAT4, ZCCHC12, PRRX1, NFATC1, INPP5J, ERMN, KIAA0319, CACNA2D2, NME5, ADAM8, SUOX, PTGS2, SEC16B, DSG3, GAS2L3, PCOLCE2,
TPM2, STXBP6, C8G, ARHGAP23, CYP2C18, SULF1, RPL39L, KLF6, ARX, CGB1, SLC17A4, ENO1, HTRA1, MAP7D1, FAM149A, TNFSF4, PIPOX, ANXA4, CXCL17, DHRS3, B3GALT2, INA, PAH, SIGLECL1, SLC38A11,
CCKBR, PDLIM7, KLK12, ITGB5, VWA7, GC, PLCXD3, MPP7, ADAM12, HEPACAM2, SCML2, CELA2B, PANX1, BSN, PCDHGB1, AMY1B, IER5L, FRMD6, KCNK3, MYO3A, MAT1A, CNTN3, CDKL1, NEB, CACNA1B,
RASA4, DSCAM, IRX2, CD82, EMP1, TMEM151B, HOOK1, SPTBN2, CDH2, CES1, AMY1C, PGAM1, ACSS1, RIMBP2, ESRRG, SLC18A1, KCNB2, L3MBTL4, FBXO16, PPP1R15A, PDCD4, CAVIN1, CGB8, TMEM236, THBD,
NEFM, MMP11, COLEC12, CDH3, GAST, UGT2B10, COL6A1, RGS16, ITGA5, ITGB3, CTF1, CD177, DVL1P1, CERS4, SCARF2, EPSTI1, HPN, DNAH9, GPC6, PRSS22, MX1, NRG4, MN1, CCL23, SLC16A10,
CLRN3, LTBP1, GAD2, PTGER4, CCL26, GSTA2, IGSF11, GPR183, ZKSCAN1, CTSZ, NBL1, TNFRSF17, TLCD4, CREB3L3, FAM222A, CCDC198, INSM1, GAMT, SORCS2, CREB3L4, CYP24A1, VSTM2A, COL5A2, ARSI, THBS2,
FGL1, LOX, CCDC85B, CTHRC1, HIC1, CCN1, TSPAN13, ADH1C, KRT6A, FBXO32, HES6, ARL9, CARMIL3, RAP1GAP2, RIC8B, ANXA8L1, MROH6, PLPPR3, SERPINA1, MLXIPL, PCDHGB4, TNFRSF11A, RPS26P11, LGALS1, DNAH6,
BCL9L, SSR4, KIF1A, MARVELD1, LRRC32, AKAP7, IRAK2, FXYD2, ADAMTSL4, SAA1, FRAS1, GAS2, XBP1, AMIGO2, MPV17L, FAM117A, SVOP, TMEM200A, CDH22, HOXA3, FGF12, SDC1, SOX11, UNC5B, ACE2,
CNN2, CYP39A1, CA2, CHST15, IL4I1, LCOR, GXYLT2, AKR1E2, HK2, ZSCAN5A, RPS6KA6, GREM1, AQP9, ALB, RENBP, SCN3A, KCNQ5, PXDN, IFI30, NALF2, CHRNA3, EPYC, SULF2, HOXD1, ISG15,
EPHB1, DIPK1C, LOXL2, GATA3, HNF1A, SLC22A5, ITPRIP, KCND2, DEFA5, ETNK1, CALU, ASNS, ALDH1A1, PDLIM4, KLKB1, ABCC2, EFNA5, SCN8A, FZD1, IGFL3, TWIST2, CELA3B, CTTNBP2, ENAM, UGT2B28,
HECW1, FLNC, ST6GALNAC1, GFRA3, MUC21, DNAJC12, UBTD1, DPY19L2P2, HTRA3, DPYSL3, PCSK1, C5AR2, CCDC141, ROR2, SYCN, SLC2A2, RAB39B, MTMR7, SIGLEC24P, CCL15, TM4SF19, ESPN, REG3G, FNDC1, PLCXD2,
TRPA1, HCFC1R1, DDIT4, PPL, LAX1, KCNJ11, RAB3IP, TTYH1, SEC11C, CSPG4, CCL3L1, NFIL3, TYMP, THEMIS, NDE1, ADAMTS4, SLC30A2, HOMER2, ATP13A4, TMEM163, CCDC181, HOMER3, MPC2, GNAZ, TIGAR,
SLAIN1, LRRN3, PLOD2, PACRG, SUSD2, SERTAD2, TRMT9B, HSD17B6, GNB3, LRRC8A, AP3B2, CPA2, NRCAM, SRCIN1, GLIS2, ZNF683, MUC16, PACSIN1, SYNGR1, ADRA1B, SLC35F3, PPP1R13L, CBS, POC1B-GALNT4, SLC16A12,
PTF1A, UBASH3A, IPCEF1, GFRA1, EGR3, GUCY2C, CLCN5, BST2, SPINK1, MEP1A, DAPL1, MAMSTR, GPD1, CD109, ST8SIA3, SLC37A4, DNASE1, MAP6D1, APLP1, CMPK2, TREM1, ANKS1B, SMIM24, GABRB3, FAM169A,
ZNF469, RBPJL, CCDC39, BHLHE40, SGSM1, KYAT1, GATM, PTPRU, AKR1C2, NKAIN4, IL17RB, STXBP1, HNF4G, CLCA1, ISLR, HLX, COL12A1, SLC30A8, UNC93B1, AMY2B, DCDC2, PLEKHG5, SCT, ABCG2, PAK3,
MCOLN2, SLC38A4, SLC18A2, ZNF711, EEF2KMT, AQP3, B9D1, UNC80, ST3GAL4, KRT23, DUSP26, WNK4, MYCLP1, TRIM50, S100A4, C5AR1, SNAI2, MAFF, PTGES, RAB23, TRPV4, HLA-DOB, GRAP2, COL6A2, ZSCAN5DP,
SDK2, KCNMB2, HMGN5, CHSY1, PHF21B, SPATA6L, DIPK1B, ABCB1, NPHS1, TSPAN33, TMOD1, VGLL3, PALM, FAM20C, TOX, CD80, RGCC, PCDHGB5, KCNK13, LY6G5C, MYRIP, KL, FYB2, DIRAS2, UNC13A,
SARDH, MAB21L2, COL1A1, PAX6, EHBP1L1, NAB2, TGFB1I1, FSCN1, ICAM1, BCAR3, KIRREL2, CMTM3, LHFPL4, MYCN, NOD2, SLC8A3, CRYBG2, DNASE1L3, MRGPRF, CTRL, GFPT2, FRMPD1, VWDE, TDRP, TAFA5,
CHST8, MLLT11, ANKRD45, XDH, KCNA6, UNC5CL, NOP2, S100A9, H2BC11, CYFIP2, ALPK2, CELA3A, ITLN1, RAPGEF4, LRRC36, COL3A1, GSDME, CFAP20DC, BEND4, GP2, SPHK1, CDKN2A, SNAI1, SNAP91, ANKS4B,
ERC1, ZCCHC18, CHST11, KRT6C, SNCB, LOXL1, TNNT1, IGLON5, SPAG6, PLAUR, HIP1R, TMEM121B, CD70, WDR86, C1QTNF6, GPR142, ANPEP, PODNL1, GGN, IGFL4, TMEM220, GRHL1, SLC6A16, PRODH2, ZNF365,
SLC16A6, FHIT, SOX7, CLEC11A, WFDC2, COL17A1, GPR176, RPL22L1, CCDC150, COQ8A, LARP6, GPR160, RNF186, ITPKC, PRR19, CORO6, UGT2B11, ZFP3, GMDS, ART3, TDRD1, ITGA3, RADX, SLCO1B7, NID2,
PTPN14, SLC5A9, MMP23B, KRT6B, SCGB3A1, SPTB, DUSP7, CAPS2, SOX6, KLHL21, KREMEN2, JPH1, HELZ2, JCHAIN, SPEF2, PGAM4, TSPAN12, NTSR1, ENO2, NRP2, PRSS3P2, RASGRF2, COL8A2, FOSL2, CGB7,
NRIP3, EML6, REG3A, UGT2B7, FSTL1, SNAP25, TUSC3, DDO, TMED6, CDH10, NUCB2, BCDIN3D, PNLIPRP1, MATN2, ICAM5, SAMD3, C1QTNF3, FBXL14, COL26A1, SLC7A9, PKD1L2, COL11A1, TMEM156, REP15, FGFR3,
INHBB, BRI3BP, NAT2, BEAN1, ANKEF1, PLCB1, SOCS7, GJC2, SERPINB7, HID1, G6PC1, SEMA6A, KCNJ16, KIF12, CEACAM19, REEP6, FGF7, NUGGC, UGT2B4, APOE, GADD45B, CEMIP, TSPEAR, CDCP1, SLC25A53,
EML5, EVA1B, GREB1L, DPP10, PLK3, FLT3, SLC1A2, KRT4, RPH3AL, RHBDL3, RRAD, CYP2C19, COCH, TNFSF9, IGFL2, DACH1, GPC1, FER, KCNF1, VASN, NMNAT3, RAB31, AKR1C4, P2RY13, PHYHIPL,
HAP1, NOSTRIN, KLHL32, TNFRSF12A, CDH11, SOCS3, C2CD4B, UNC79, ACTBL2, GNG4, GJD2, ZFP2, ZNF880, RPL9, SH3TC2, FAM47E-STBD1, SEMA3C, S100A1, EMILIN1, AXL, WT1, HMOX1, COX6B2, MAPK15, CAPN6,
ATRNL1, UGT2B17, ITM2A, BNC2, PDK4, DACT3, USP45, H2AC19, TENM1, ADAMTS16, MELTF, PNLIP, CTRC, NUDT11, KCNJ6, DNAJB5, TPSG1, ANGPTL2, MTARC1, DPP4, SNCG, CD24, CGB2, DLGAP1, H1-0,
NR5A2, B4GALT5, MS4A8, RETN, NDUFA9, SLC43A1, SLIT1, LURAP1, NRN1, KCNN4, RAI14, TSPAN5, VTN, NKX6-1, MYOM1, FCGBP, AADAT, SLC4A10, TRIM29, ODC1, SIX4, TMEFF1, COL24A1, LOXL3, STC1,
GJB2, FOSL1, CDCA5, LANCL3, RET, DIRAS1, ALDH5A1, TMEM132D, ASXL3, AMY2A, SUSD4, OSR1, TEX11, TSPAN4, ACADL, PLXNA1, CX3CL1, SIK1, GCNT4, INSC, CRISP3, SERPINH1, PDZK1, ITPR2, TNNT2,
STAB2, EGF, PER3, TMEM45A, OLR1, CA4, BGN, AFAP1, ACRBP, LTBP3, FAM163A, ASPNAT, LAMA4, SAPCD1, SLCO4C1, SYN2, WDR17, NTNG2, AKR1C1, SLC4A4, CELA2A, RP1L1, HHIP
